# cellular response to interleukin-8

Organism: Macaca mulatta
Source: Gene Ontology annotations
Aspect: biological process
Evidence codes: IEA electronic annotation

Any process that results in a change in state or activity of a cell (in terms of movement, secretion, enzyme production, gene expression, etc.) as a result of an interleukin-8 stimulus.

Genes annotated directly (1):
- EGR1 (early growth response 1): involved in, IEA

Further genes annotated to more specific terms (6):
- CXCL8 (C-X-C motif chemokine ligand 8)
- CXCR1 (C-X-C motif chemokine receptor 1)
- CXCR2 (C-X-C motif chemokine receptor 2)
- GNAI1 (G protein subunit alpha i1)
- PIK3CA (phosphatidylinositol-4,5-bisphosphate 3-kinase catalytic subunit alpha)
- RAF1 (Raf-1 proto-oncogene, serine/threonine kinase)

Identifier: GO:0098759
Synonyms: cellular response to IL-8
Parent terms: is a cellular response to cytokine stimulus; is a response to interleukin-8
Child terms with annotated genes: interleukin-8-mediated signaling pathway (6)
